Organism: Homo sapiens
Source: Enrichr library PhenGenI Association 2021
Set type: genes mapped to variants associated with a trait
Resource: https://www.ncbi.nlm.nih.gov/gap/phegeni

Genes (16):
- ANKRD44 (ankyrin repeat domain 44)
- ATP6V1G1P7 (ATPase H+ transporting V1 subunit G1 pseudogene 7)
- CLK4 (CDC like kinase 4)
- CNTN5 (contactin 5)
- DPP4 (dipeptidyl peptidase 4)
- FXR1 (FMR1 autosomal homolog 1)
- GLRX3P1 (glutaredoxin 3 pseudogene 1)
- HS6ST3 (heparan sulfate 6-O-sulfotransferase 3)
- LINC01549 (long independently transcribed non-coding RNA 1549)
- MRPL50P3 (mitochondrial ribosomal protein L50 pseudogene 3)
- NTM (neurotrimin)
- PTPRT (protein tyrosine phosphatase receptor type T)
- RALA (RAS like proto-oncogene A)
- RNA5SP347 (RNA, 5S ribosomal pseudogene 347)
- SLC10A2 (solute carrier family 10 member 2)
- SMNP (survival of motor neuron 1, telomeric pseudogene)

Set: Gallbladder Diseases
